Organism: Homo sapiens
Source: Enrichr library TISSUES Curated 2025
Set type: genes or proteins expressed in a tissue or cell type
Resource: https://tissues.jensenlab.org/Search

Genes (273):
BCAP31, RNASEH2C, SOCS1, RUNX1, ZBTB32, RDH14, PHF11, ARSA, AICDA, SLC7A7, MTOR, ACTG1, MTFP1, GNLY, MRPL19, E2F5, MAPK14, VAMP4, TIFA, HOPX, TPRG1L, SEC23A, SSRP1, EPHX2, PDCL3,
CFAP36, G3BP2, ZMPSTE24, XPA, USF2, BARD1, SEC23B, PIAS2, ALOX12B, GDE1, FAHD2A, SC5D, ZNF581, PSME3, FUCA2, CASP8, SMAP2, ISG20, BEND5, DEFB119, ALDH5A1, ZNF837, NRL, MRPS6, IL2RG,
CD19, IL21R, SLX1A, CHORDC1, HLX, LPAR5, TIMMDC1, SLX1B, PAPOLA, PPIG, GLRX5, EFNA4, UBQLN2, ENSA, PARD6A, DOK3, COPZ2, SIGLEC10, HDAC7, ZNF197, VAPA, ST6GALNAC4, DCAF6, UBA7, PLD2,
GBE1, WBP1, PLD4, DEFB125, CCT6A, AURKAIP1, HCK, SUN2, RRP36, CD83, NKAP, RAB30, MMP9, VDAC1, MOSPD3, SYTL1, SAE1, DEFB118, PSMB10, RINT1, EBI3, CD27, LSM7, HLA-DQB2, CCL3L1,
HLA-DRA, NFKBIE, HMGA1, MYO1G, TAPBP, CD38, CTBP2, RUBCNL, CCNQ, TMEM126B, BAX, MFHAS1, DCAF1, GPSM2, SYNGR3, GPR132, PARP3, FCER2, PCDHB11, CRLF3, RNPS1, JUN, PIAS4, IL1R2, RHOH,
CPTP, TFEB, CCNE2, SMC3, RPIA, HLA-DRB1, ABI3, NEIL3, MX1, PLEKHF2, PIAS1, WIZ, SELENOH, STAP1, MZB1, AP4S1, PUM3, TIGAR, SNAP23, BAK1, SUV39H1, ZDHHC16, UBQLN1, SLC25A37, FCMR,
MS4A1, DEFB106B, ITGB3BP, PRAF2, STAT1, ZNF148, ECPAS, TCL1A, DRAP1, SH2D2A, RACK1, IBTK, ZNF688, NOP10, SSR1, GPSM3, LTA4H, ATP6V1H, SPIB, UCP2, ZFP69B, IL7R, TNXB, STK17B, TMC6,
RPL7A, PPM1J, SEC22C, VDAC2, XBP1, CDCA4, BTRC, MEMO1, PCTP, RPS28, SQSTM1, USP4, RGS1, TOR2A, CD70, CTBP1, PYM1, ARHGEF1, CHMP4B, HLA-DRB3, BMF, ING4, TRMT2A, BLNK, IGBP1,
SMIM29, CNNM2, SYK, MAGI1, PARP9, ANK1, RPF1, INPP5D, PPP1R18, RPS17, ITCH, SCYL3, DEFB106A, PKN2, SEC24A, POU2F2, ERBIN, CD48, BLM, DNAAF10, GIMAP5, BPNT1, LILRB1, PPP1R8, MALT1,
CR2, ZKSCAN4, RPS11, DUSP2, HLA-DQA1, BANK1, LRR1, EXOSC5, SEPTIN1, RFXANK, IMPDH2, DAZAP2, DEFB127, BIK, SLC7A8, STX5, DMAP1, PLSCR3, PFDN5, HACD3, RTN4IP1, CD74, DGUOK, DGLUCY, WDFY4,
GIT2, IL13RA1, SEC24B, EFCAB11, SYNE3, PICK1, NOSIP, HLA-DOB, TNFRSF13B, NFATC1, FBXO44, BNIP3, RPL37A, PLAGL2, LPXN, HSH2D, HSPA9, PLA2G6, ADH5, RPL28, PLIN4, COX4I1, RPS3A

Gene list: B-LYMPHOCYTE CELL LINE
